# beta-N-acetylglucosaminylglycopeptide beta-1,4-galactosyltransferase activity

Organism: Bos taurus
Source: Gene Ontology annotations
Aspect: molecular function
Evidence codes: EXP inferred from experiment; IBA biological aspect of ancestor; IDA direct assay; IEA electronic annotation; ISS sequence or structural similarity

Catalysis of the reaction: UDP-galactose + N-acetyl-beta-D-glucosaminylglycopeptide = UDP + beta-D-galactosyl-(1->4)-N-acetyl-beta-D-glucosaminylglycopeptide.

Genes annotated directly (5):
- B4GALT1 (beta-1,4-galactosyltransferase 1): enables, IDA PMID:23754284; IDA PMID:5238979; EXP PMID:9405390; IEA; 2 more
- B4GALT2 (beta-1,4-galactosyltransferase 2): enables, IEA
- B4GALT3 (beta-1,4-galactosyltransferase 3): enables, IEA; ISS
- B4GALT4 (beta-1,4-galactosyltransferase 4): enables, IEA
- F6QK68: enables, IEA

Identifier: GO:0003831
Parent terms: is a UDP-galactosyltransferase activity
